Clorazepate
Homo sapiens, Harmonizome dataset HMDB Metabolites of Enzymes

Link: http://www.hmdb.ca/metabolites/HMDB14766
Set type: metabolite
Association: protein-metabolite associations by manual literature curation
Measurement: association by literature curation

Genes (21):
- CYP3A4 (cytochrome P450 family 3 subfamily A member 4)
- GABRA1 (gamma-aminobutyric acid type A receptor subunit alpha1)
- GABRA2 (gamma-aminobutyric acid type A receptor subunit alpha2)
- GABRA3 (gamma-aminobutyric acid type A receptor subunit alpha3)
- GABRA4 (gamma-aminobutyric acid type A receptor subunit alpha4)
- GABRA5 (gamma-aminobutyric acid type A receptor subunit alpha5)
- GABRA6 (gamma-aminobutyric acid type A receptor subunit alpha6)
- GABRB1 (gamma-aminobutyric acid type A receptor subunit beta1)
- GABRB2 (gamma-aminobutyric acid type A receptor subunit beta2)
- GABRB3 (gamma-aminobutyric acid type A receptor subunit beta3)
- GABRD (gamma-aminobutyric acid type A receptor subunit delta)
- GABRE (gamma-aminobutyric acid type A receptor subunit epsilon)
- GABRG1 (gamma-aminobutyric acid type A receptor subunit gamma1)
- GABRG2 (gamma-aminobutyric acid type A receptor subunit gamma2)
- GABRG3 (gamma-aminobutyric acid type A receptor subunit gamma3)
- GABRP (gamma-aminobutyric acid type A receptor subunit pi)
- GABRQ (gamma-aminobutyric acid type A receptor subunit theta)
- GABRR1 (gamma-aminobutyric acid type A receptor subunit rho1)
- GABRR2 (gamma-aminobutyric acid type A receptor subunit rho2)
- GABRR3 (gamma-aminobutyric acid type A receptor subunit rho3)
- TSPO (translocator protein)
